GCH1 complex
Homo sapiens, Enrichr library Jensen COMPARTMENTS

Set type: proteins located in a subcellular compartment
Resource: http://compartments.jensenlab.org/

Genes (157):
HIP1R, HTR3C, CHRNA6, GNA14, DDAH1, SLC24A3, CACNA2D2, SIPA1L2, SLC7A2, FBXO7, CAV2, CBR1, NOS1AP, CACNA1A, AGMO, QDPR, CYP3A7, SLC6A4, NOSTRIN, ATP1A3, OASL, VPS13C, TXNDC5, COL6A3, TIMELESS,
ABCB1, NDC80, PCBD1, SLC6A3, ASMT, PAH, CAMP, TOR1A, MC1R, ZC3HAV1, ADRA2A, PPM1B, GUCY1A1, CYP3A4, TNFRSF9, HPCA, PIP4K2A, ATXN2, SNCA, SLC22A3, KCTD17, CARMIL1, CBR3, CYP2D6, TUBB2A,
EIF3I, THAP1, USP18, RNF19B, STAT6, NOSIP, AVPR1A, HSA-MIR-133A-3P, DUSP6, DDC, ARG2, ZFP69, NAA50, GLRX2, CLDN1, GBP1, TUBB4A, HTR3B, ATXN3, RTP4, SLC1A4, UBE2L6, ATL1, DDHD1, PNKD,
TEP1, HSP90AA1, GSTA3, DNAJA1, NPY1R, GIGYF2, PHLDB2, CPXM2, GCH1, LGALS1, SPG11, FOLR2, PINK1, TRAK1, TAF1, ATP13A2, DDRGK1, SLC7A3, NKX2-1, SLC1A1, DRD2, PSME2, PRRT2, ADCY5, PTS,
CIZ1, HTR2A, CYP2C8, GNAL, SULT2B1, SLC7A1, TH, HNRNPDL, AHSA1, MSRA, LRRK2, PRKRA, PRKN, STUB1, SECTM1, TNFAIP6, DLGAP1, MAPK12, DHFR, OPRM1, NHLH1, CYP3A5, UCHL1, SGCE, ODC1,
HSPBP1, SPR, PANK2, HTR3E, DDAH2, PARK7, GALR1, MTHFR, SCN9A, ADRB2, OPRK1, DAPK3, DRD3, NOS3, ALDH3A2, HTR3D, PER3, NLRP12, OPRD1, ERICD, SLITRK1, ANO3, SLC2A1, PLA2G6, GNAZ,
GCHFR, KCNS1, COMT, CYP2C19, SLC7A7, PRDX1, VPS35
